GO term: negative regulation of cell proliferation involved in kidney development
Species: Homo sapiens
Database: Gene Ontology annotations
Description: Any process that stops, prevents or reduces the frequency, rate or extent of cell proliferation involved in kidney development.
Identifier: GO:1901723
Synonyms: down regulation of cell proliferation involved in kidney development; down-regulation of cell proliferation involved in kidney development; downregulation of cell proliferation involved in kidney development
Parent terms: is a negative regulation of cell population proliferation
Regulates: negatively regulates cell proliferation involved in kidney development
Child terms with annotated genes: negative regulation of glomerular mesangial cell proliferation (4)
Aspect: biological process
Evidence codes: ISS sequence or structural similarity

Genes annotated directly (1):
- FLCN (folliculin): involved in, ISS

Further genes annotated to more specific terms (4):
BMP4 BMP7 MIR125A WT1
